Transcription factor: FOXD4L4 (forkhead box D4 like 4)
Species: Homo sapiens
Database: ChEA3 tissue library, pancreas
Content: genes co-expressed with the factor in samples of this tissue

Co-expressed genes (300):
FP325317.1 AQP7P5 RP11-381O7.3 RP13-580B18.2 GOLGA8F FOXD4L5 SLC6A10P TBC1D28 TBC1D3P5 DUX4L34 TEKTL1 USP6 CT476828.21 CT476828.5 USP17L23 RP11-822E23.6 ZIC4 CH507-254M2.6 MROH4P RP11-432M8.5 RP11-989E6.11 RP11-726G1.1 OR10U1P SNRPCP18 LMAN1L
ANTXRL COL20A1 CT476828.20 SPATA31E1 SLC29A4P2 AC105342.1 TPCN2 ADAMTS7P3 TBC1D29P GJA8 CETN1 FAM90A2P USP17L2 ABCB10P1 MYOM3 KCNT1 ROCK1P1 UBQLN3 AC136616.1 REXO1L6P RP11-548K12.5 CICP13 DUX4L45 EPS15P1 BPIFA3
PRAMEF25 FGF13 ZNF646P1 FAM166AP6 OR5D15P RP11-104C4.2 RP11-486O13.3 SIGLEC21P SLC2A5 CST9 DNAJB8 TUBB8 POM121L3P TTC24 UROC1 SLCO1A2 DLGAP2 AKR1B15 DNM1P34 SIGLEC29P GTF2IP13 APOL4 NUP210P1 PLA2G2F DMRTC2
CDH8 SLC22A20P SLC22A25 WTIP FAM166AP5 DNAH11 OTOG GADL1 TTC34 KLRD1 MYO5BP3 CCDC125 CYB5R5 KIAA2012 PABPC1P12 CICP24 MYORG KRT17P4 KYNU OR4D6 TRIM80P ERVW-1 PRDM13 NTRK3 CYP11B2
NEGR1 SMG1P7 CICP20 RP11-332P22.2 CYP2E1 ABCD1P2 SPATA31E2P RBM22P6 AC008072.1 LRTM2 MED15P7 RP11-12A20.6 USP17L15 PATE4 RDH16 TBC1D3P2 TCP10L3 CHAT DNM1P51 GOLGA8R SPATA31A3 RP11-21C4.5 RP11-407P15.2 GOLGA2P11 USP17L7
AZGP1P1 CAPS2 PRB2 RP11-395L14.13 OPN1MW3 ZAN TPH2 CYP4A11 SLC14A2 CSPG4P10 REXO1L1P AC008132.13 SFTPB KLF8 AL023806.1 CECR7 FRMPD2 RP11-10O17.1 SLC7A15P KRT42P FAM47DP CLUHP5 RP11-402K9.1 RGR SALL1P1
AC009299.4 OR2T3 CDH16 RP11-583F24.3 RP11-536C10.21 C4BPB SHANK1 SUCLG2P4 BX004987.1 OR7E94P NUTM2B ZC3H11D LPA PRB4 ACOT11 MTRFR RP11-775L16.1 CT47A12 TUBB8P5 GHRHR ZNF200 CCDC144NL WDR31 ABCA9 AMDHD1
KCNB1 SHISA9 KRT38 MTCO1P9 ZNF562 OR4C4P GALR1 CICP8 C2CD3 HLA-L KRT76 ZNF670-ZNF695 HTRA4 CASP10 DUX4 CHP2 CTBP2P3 MRPS5 RP11-169L17.3 RNASE10 RP11-124L9.2 MED9 CLEC18A DUX4L17 SLC27A5
TOGARAM2 OR2W5 FRG2LP CFAP92 ABCG4 PRR20A PRR20B PRR20D PRR20E ALG11 B4GALNT2 RP5-1063M23.3 RP3-359N14.1 RP11-9J18.1 PPP1R26P3 ANKLE1 PHKG1P2 KCNV1 IGFL4 HELB OR4A21P PRR13P1 FEM1AP3 CYB5R4 CSPG4P12
ACSM5P1 TBC1D3B HNRNPA1P54 ZNF519 HM190170.1 CICP11 CACNB4 AC127383.1 AQP7P4 OR7D4 SULT1C5P OTOL1 RP11-455G16.1 DUX4L26 SLC22A12 RP11-452D2.2 POU2AF1 MS4A4E SMAD2 TUBA3C OR11A1 OR9G1 STK33 RP5-1000K24.2 LILRB5
PRR20C MOXD2P HERC2P4 PCSK5 DRC11L ADH4 OLA1P3 PRAMEF18 OR9G3P BCRP3 KRT71 MYO15A AC005014.5 GRIN2B GOLGA6L22 FAM169BP CPN2 SERPINA13P DMRTB1 PCARE PCDHA4 ANKRD20A19P ZKSCAN3 C16orf78 RILPL2
GOT1L1 KLHL33 CMSS1 TEX9 TAF1L PRNT SHC4 RARRES2P7 SPMIP8 LTO1 INO80C PRAMENP C12orf60 CACNG3 PRDM7 KIN KCNA1 R3HDM2P1 ADAD2 TLR12P LRRTM4 ACKR5 POLR1HASP KLK3 SLC22A13
